Structure: Bergmann glial cell
Species: Danio rerio
Database: Alliance of Genome Resources curated wild-type expression
Identifier: ZFA:0009282
Synonyms: Bergmann glial cells
Parent terms: is a astrocyte
Aspect: zebrafish anatomy

Genes expressed here (3):
- gdf10b (growth differentiation factor 10b): (Larval:Day 5, RNA in situ) PMID:27615194
- grik2 (glutamate ionotropic receptor kainate type subunit 2): (Larval:Day 5, RNA in situ) PMID:27615194
- gdf10a (growth differentiation factor 10a): (Larval:Day 5, RNA in situ) PMID:27615194
